# ATF4 (activating transcription factor 4)

Organism: Homo sapiens
Source: ChEA3 tissue library, breast
Content: genes co-expressed with the factor in samples of this tissue

Co-expressed genes (300):
YARS1, CHAC1, RPL3, PITHD1, ASNS, SESN2, MARS1, PHGDH, ARFGAP3, GPT2, SHMT2, PACSIN2, CCNB1IP1, DDIT3, TRIB3, CEBPG, ADM2, RPL29, FTH1, EMD, RPS12, SARS1, CSNK1E, RPL17, GADD45A,
STX10, SAT1, STX5, RASSF1, RPS19BP1, IFRD1, GARS1, YBX3, COQ9, SNRPA, HERPUD1, EIF3L, SMARCB1, PCK2, OVGP1, WTAP, EIF3D, PSAT1, AC012314.1, AC012314.2, AC012314.3, AC012314.4, AC012314.5, AC012314.6, BTG3,
EIF1, BACC1, IDH3B, CBY1, EIF4EBP1, RPL11, STX18, OSER1, MPC1, H1-0, NFKBIL1, YWHAH, PGLS, DDIT4, MTHFD2, RAB24, EMC9, SAT2, NACA, RPL10, CARS1, SLC1A5, POLDIP3, PREB, KRT38,
C16orf46, MED8, GCAT, GEMIN8P4, ZNF204P, PKMP3, NOB1, PIM3, UBC, HAX1, TPRA1, DAXX, ECSIT, BBC3, ASS1, PEF1, LONP1, GTPBP2, PSPH, TGIF1, RPL5, ATF4P4, GSK3A, MRPS26, RPS8,
HIRA, CHCHD2, GMDS, UBXN1, CCL2, AC007325.4, CDC34, CEBPD, RPL8, NFE2L2, RAD23A, DNAL4, HNRNPA1, TRPT1, IGBP1, SLC3A2, HNRNPH3, PRDX3P1, ST13, POLR1D, GMPPA, SAV1, CCDC124, DGCR6L, UQCRH,
MLF2, RPS2, SEC61G, HNRNPDL, HEY1, PPP1R15A, NDUFV2, PHF5A, WHR1, EEF1G, FBL, AKR1C1, MGAT4B, PEX5, PFDN2, TMEM147, BCL2L2, HOXA4, ZNF581, CEBPB, RP11-540B6.2, RPL18A, AARS1, RPL18, CASP14,
CHCHD10, ZNF524, ERI3, NPRL2, FAM50A, ZNF575, MRPL34, AKR1A1, RPLP1P6, RPS15, CIAO2B, GADD45B, MRPS24, ARL6IP4, CLTA, TCP10L, RPS2P5, FBXO7, ERICH5, PSMD13, E2F4, PABPC4, ARF5, PHF1, ATF3,
RTCB, RSL24D1, MAFG, SLC25A28, RP11-435F13.2, NEURL3, NRTN, NAA10, PYCR1, PRCC, ARIH2, SGTA, CDC37, CNBP, TAFAZZIN, CDC42EP5, DASS-161H22.6, RBCK1, SINHCAF, TAB1, YDJC, RP11-501C14.7, TPT1, UBAC2, RNF167,
GABARAPL1, MRPL4, STK40, SMIM29, ASCC2, FAM90A25P, CDC42EP1, CH17-5A7.1, HIGD1B, NOA1, TRABD, EIF1B, ISCA1P4, DHDH, RELB, UBE2M, HSBP1L1, CHCHD6, ZNF384, RPL26, RHBDD3, RPL4, PTPRH, RPS4X, UBXN6,
CLK1, C1orf122, TRIR, PSPHP1, TAF15, SLC39A2, CLDND2, RP11-63E5.1, EWSR1, LOC102724560, RPS16, SREBF2, TSPO, TALDO1, RPS18, PSMB8, CSAG1, OR4A11P, CTC-360J11.4, SMTNL2, DHPS, TRPC5, RP11-80I15.1, OR52B3P, ACTRT2,
GAL3ST3, ASS1P11, TTC9, RPL10A, SLC18B1, ADPRS, NPM3, AUP1, LLNLR-271C9.1, RP11-48B3.2, COPS5P1, MTCO1P49, MANBAL, HNRNPABP1, C19orf53, ZNF123P, CTD-2057J6.1, RPS7, RP11-678D18.1, CUEDC2, LANCL2, CTC-457E21.7, PRPF31, AC073143.1, EIF3I,
GDI1, AZI2, PHB2, RP11-577N1.2, DUSP5, MTND2P7, PABPN1, MRPL37, NENFP1, EIF3F, ZNF598, UNC5B, ADAMTS9, RP11-79L9.2, RP11-12D5.2, ACADVL, PHB1P17, AC139712.2, OLIG2, MIF, EIF4EBP3, ALPG, RP11-572H4.1, OR2F2, RPL13A
